glucosylceramide catabolic process
Arabidopsis thaliana, Gene Ontology annotations

The chemical reactions and pathways resulting in the breakdown of glucosylceramides, any compound formed by the replacement of the glycosidic hydroxyl group of a cyclic form of glucose by a ceramide group.

Identifier: GO:0006680
Synonyms: glucosylceramide breakdown; glucosylceramide catabolism; glucosylceramide degradation
Parent terms: is a glucosylceramide metabolic process; is a glycosylceramide catabolic process
Aspect: biological process
Evidence codes: IEA electronic annotation

Genes annotated directly: involved in, IEA (4):
AT1G33700, AT3G24180, AT4G10060, AT5G49900
